# IMP metabolic process

Organism: Drosophila melanogaster
Source: Gene Ontology annotations
Aspect: biological process
Evidence codes: IBA biological aspect of ancestor

The chemical reactions and pathways involving IMP, inosine monophosphate.

Genes annotated directly (1):
- Adss (Adenylosuccinate synthetase): involved in, IBA

Further genes annotated to more specific terms (8):
Prat, Gart, AMPdeam, Paics, Prat2, Pfas, Adsl, CG11089

Identifier: GO:0046040
Synonyms: IMP metabolism
Parent terms: is a purine ribonucleotide metabolic process; is a purine ribonucleoside monophosphate metabolic process
Child terms with annotated genes: IMP biosynthetic process (8)
